Organism: Caenorhabditis elegans
Source: WormBase anatomy annotations

Genes expressed here (17):
- pag-3 (Zinc finger protein GFI1 homolog pag-3): WBPaper00002800; WBPaper00005229
- del-1 (Amiloride-sensitive sodium channel subunit alpha;Degenerin del-1): WBPaper00051453
- exc-7 (RRM domain-containing protein): WBPaper00058767 | enriched, WBPaper00061651
- unc-3 (Transcription factor unc-3): WBPaper00059042
- acr-2 (Acetylcholine receptor subunit beta-type acr-2): WBPaper00060815 | enriched, WBPaper00061651
- cfi-1 (AT-rich interactive domain-containing protein cfi-1): WBPaper00051453
- unc-62 (Homeobox protein unc-62): WBPaper00060123 | enriched, WBPaper00061651
- unc-17 (Vesicular acetylcholine transporter unc-17): WBPaper00049020
- lin-41 (Protein lin-41): WBPaper00061922
- cho-1 (High-affinity choline transporter 1): WBPaper00049020 | enriched, WBPaper00061651
- ace-2 (Carboxylic ester hydrolase): WBPaper00049020
- dbl-1 (Protein dbl-1): WBPaper00003401 | enriched, WBPaper00066550
- bnc-1 (Basonuclin zinc finger protein homolog): WBPaper00051453 | enriched, WBPaper00061651
- unc-6 (Netrin unc-6): WBPaper00002378 | enriched, WBPaper00066550
- unc-4 (Homeobox protein unc-4): WBPaper00060123 | enriched, WBPaper00061651
- hrpu-2 (RRM domain-containing protein): WBPaper00053447
- lin-39 (Homeobox protein lin-39): WBPaper00059042; WBPaper00060123; WBPaper00062521 | enriched, WBPaper00066550

Genes expressed here: WBPaper00060123 (19):
- ceh-38 (Homeobox protein ceh-38;One cut domain family member)
- ceh-20 (Homeobox protein ceh-20)
- ceh-48 (One cut domain family member)
- nsy-7 (Transcription factor nsy-7)
- mab-5 (Homeobox protein mab-5)
- ceh-30 (Homeobox protein ceh-30)
- ceh-74 (Homeobox domain-containing protein)
- ceh-18 (Homeobox protein ceh-18;POU domain protein)
- ceh-82 (Homeobox domain-containing protein)
- ceh-21 (Homeobox protein ceh-21)
- ceh-89 (Homeodomain-only protein)
- ceh-100 (Homeobox domain-containing protein)
- ceh-39 (Homeobox protein ceh-39)
- ceh-88 (Homeobox domain-containing protein)
- ceh-41 (Homeobox domain-containing protein)
- ceh-44 (Homeobox protein cut-like ceh-44)
- ceh-58 (Homeobox domain-containing protein)
- zfh-2 (Zinc Finger and Homeobox;Zinc finger homeobox protein 4;Zinc finger protein)
- ceh-13 (Homeobox protein ceh-13)

Genes expressed here: enriched, WBPaper00061651 (68):
aldo-1, C08G9.1, C30E1.9, cle-1, cpx-1, eat-6, enol-1, F08D12.12, F32B4.5, F38B6.2, F47D12.3, frm-1, ftt-2, gem-4, glb-22, gpd-2, gpr-158, hex-1, his-24, his-72, hsp-70, K07C11.7, K09E4.4, K09F6.10, K09F6.13,
kin-1, lgc-36, mec-12, mfsd-6, nanp-1, nlp-13, nlp-21, nlp-71, nlp-9, nssp-12, nssp-78, oaz-1, oig-5, pck-1, rab-3, ric-4, snt-1, soem-1, T10B5.4, T28D6.5, tent-5, tos-1, tpan-1, tsp-7, ttr-52,
twk-30, twk-40, twk-43, twk-48, twk-49, unc-115, unc-41, unc-69, unc-80, VM106R.1, vps-25, W05H12.1, xbp-1, Y119C1B.3, Y43F8B.2, Y53F4B.51, Y55B1BR.6, ZC155.2

Genes expressed here: enriched, WBPaper00061651; WBPaper00066550 (24):
- blos-2 (Biogenesis of lysosome-related organelles complex 1 subunit 2)
- ZK622.5 (Cadherin domain-containing protein)
- pqn-52 (DUF1080 domain-containing protein)
- F22B5.4 (Mitochondrial cytochrome c oxidase subunit VIa)
- C01C4.3 (Protein kinase domain-containing protein;Putative serine/threonine-protein kinase C01C4.3)
- F52A8.3 (uncharacterized protein)
- hsp-16.11 (Heat shock protein Hsp-16.1/Hsp-16.11)
- F38B6.17 (ncRNA)
- tba-2 (Tubulin alpha-2 chain)
- madd-4 (Protein madd-4)
- F08G5.3 (BMERB domain-containing protein;Mnd1 domain-containing protein)
- sfrp-1 (NTR domain-containing protein;Secreted frizzled-related protein 1;Secreted frizzled-related protein 5-like)
- lin-15A (Protein lin-15A)
- lgc-31 (Neur_chan_memb domain-containing protein;Neurotransmitter-gated ion-channel transmembrane domain-containing protein)
- lin-15B (Protein lin-15B)
- zyx-1 (Zyxin)
- W02C12.2 (CX3C2 protein;Proteolipid protein 2)
- gar-2 (G-protein coupled receptors family 1 profile domain-containing protein;Muscarinic acetylcholine receptor gar-2)
- nlp-58 (Neuropeptide-Like Protein)
- T19C3.3 (uncharacterized protein)
- F43C9.2 (Calmodulin;EF-hand domain-containing protein)
- C13A2.12 (Trichohyalin)
- nlp-15 (Neuropeptide-Like Protein)
- unc-54 (Myosin-4)

Genes expressed here: enriched, WBPaper00066550 (73):
- C44H4.6 (Protein kinase domain-containing protein)
- trhr-1 (Thyrotropin-releasing hormone receptor)
- flp-32 (FMRF-Like Peptide)
- twk-7 (TWiK family of potassium channels protein 7)
- ZK829.7 (Enoyl reductase (ER) domain-containing protein)
- T10C6.7 (F-box domain-containing protein)
- Y72A10A.1 (F-box domain-containing protein;F-box/FBD/LRR-repeat protein;FBD domain-containing protein)
- C47E8.3 (G-protein coupled receptors family 1 profile domain-containing protein)
- hsp-16.41 (Heat shock protein Hsp-16.41)
- K09F6.9 (Major sperm protein)
- vnut-1 (Major facilitator superfamily (MFS) profile domain-containing protein)
- nssp-19 (Neuropeptide-Like Protein)
- vab-8 (Kinesin-like protein vab-8)
- tag-180 (VWFA domain-containing protein)
- hsp-16.2 (Heat shock protein hsp-16.2;SHSP domain-containing protein)
- rpl-26 (Large ribosomal subunit protein uL24)
- ZK1320.13 (Purkinje cell protein 4-like protein 1)
- cpna-5 (Copine family protein 5)
- F57B1.5 (MARVEL domain-containing protein)
- T27E4.1 (C2 domain-containing protein)
- snt-5 (C2 domain-containing protein)
- hum-1 (Unconventional myosin-Ie)
- rplp-0 (Large ribosomal subunit protein uL10)
- nte-1 (Patatin-like phospholipase domain-containing protein ZK370.4)
- sto-5 (Band 7 domain-containing protein)
- ccb-2 (SH3 domain-containing protein)
- C09G1.4 (uncharacterized protein)
- linc-35 (ncRNA)
- F46A8.13 (ncRNA)
- zig-8 (Zwei Ig domain protein zig-8)
- C06G3.3 (uncharacterized protein)
- dmsr-5 (G-protein coupled receptors family 1 profile domain-containing protein)
- apl-1 (Amyloid-beta-like protein)
- C15H9.9 (Protein sleepless)
- M03F8.6 (Neur_chan_LBD domain-containing protein)
- lact-5 (Beta-lactamase-related domain-containing protein)
- ccep-135 (uncharacterized protein)
- gnrr-4 (G-protein coupled receptors family 1 profile domain-containing protein)
- rfip-1 (FIP-RBD domain-containing protein)
- ben-1 (Tubulin beta chain)
- hsp-16.48 (Heat shock protein Hsp-16.48/Hsp-16.49)
- DH11.5 (C2 domain-containing protein)
- flp-9 (KPSFVRF-amide 2)
- sod-4 (Extracellular superoxide dismutase;Superoxide dismutase)
- mig-1 (Frizzled-4)
- F36H9.7 (UPAR/Ly6 domain-containing protein)
- lron-10 (eLRR (extracellular Leucine-Rich Repeat) ONly)
- kvs-1 (BTB domain-containing protein)
- F36G3.2 (GNAT family N-acetyltransferase)
- rpl-17 (Large ribosomal subunit protein uL22)
- pdhk-2 (putative)
- sulp-2 (STAS domain-containing protein)
- B0563.18 (Transposase)
- K02A2.5 (uncharacterized protein)
- feh-1 (Amyloid beta A4 precursor protein-binding family B member 2-like;Protein Fe65 homolog)
- unc-43 (Calcium/calmodulin-dependent protein kinase II association-domain domain-containing protein;Calcium/calmodulin-dependent protein kinase type II)
- rps-5 (Small ribosomal subunit protein uS7)
- R53.5 (Peroxiredoxin-like 2A)
- T19C4.5 (GLOBIN domain-containing protein)
- C05C12.6 (uncharacterized protein)
- far-1 (Fatty-acid and retinol-binding protein 1)
- rpl-15 (Large ribosomal subunit protein eL15)
- C04E6.7 (HAD family phosphatase)
- jnk-1 (Stress-activated protein kinase jnk-1)
- tes-1 (uncharacterized protein)
- kpc-1 (Furin-like protease kpc-1)
- ncam-1 (NCAM (neural cell adhesion molecule) homolog)
- rps-7 (Small ribosomal subunit protein eS7)
- marc-5 (RING-CH-type domain-containing protein)
- T07F12.4 (Protein kinase domain-containing protein)
- rmh-1 (RecQ-mediated genome instability protein 1 homolog)
- T13H5.1 (Receptor-type tyrosine-protein phosphatase kappa;Receptor-type tyrosine-protein phosphatase mu;protein-tyrosine-phosphatase)
- tlp-1 (Zinc finger protein tlp-1)

Structure: VA5
Ventral cord motor neuron, innervates ventral body muscles
Identifier: WBbt:0004864
Parent terms: is a ventral cord neuron; is a VA neuron
